Organism: Mus musculus
Source: Alliance of Genome Resources disease annotations
Evidence codes: IEA electronic annotation

Associated genes (25):
- Alb (albumin): marker via orthology, IEA based on ALB (Hsa)
- Cd40 (CD40 antigen): marker via orthology, IEA based on CD40 (Hsa)
- Cd40lg (CD40 ligand): implicated via orthology, IEA based on CD40LG (Hsa)
- Cd86 (CD86 antigen): marker via orthology, IEA based on CD86 (Hsa)
- Dnmt3a (DNA methyltransferase 3A): marker via orthology, IEA based on DNMT3A (Hsa)
- Dnmt3b (DNA methyltransferase 3B): marker via orthology, IEA based on DNMT3B (Hsa) | implicated via orthology, IEA based on DNMT3B (Hsa)
- Fas (Fas cell surface death receptor): marker via orthology, IEA based on FAS (Hsa)
- Fcgr2b (Fc receptor, IgG, low affinity IIb): marker via orthology, IEA based on FCGR2A (Hsa) | implicated via orthology, IEA based on FCGR2B (Hsa); IEA based on FCGR2A (Hsa), FCGR2B (Hsa); IEA based on FCGR2A (Hsa)
- Fcgr3 (Fc receptor, IgG, low affinity III): implicated via orthology, IEA based on FCGR2A (Hsa)
- Fcgr4 (Fc receptor, IgG, low affinity IV): implicated via orthology, IEA based on FCGR3A (Hsa)
- H2-Ab1 (histocompatibility 2, class II antigen A, beta 1): implicated via orthology, IEA based on HLA-DQB1 (Hsa)
- H2-Eb1 (histocompatibility 2, class II antigen E beta): implicated via orthology, IEA based on HLA-DRB1 (Hsa)
- H2-Eb2 (histocompatibility 2, class II antigen E beta2): implicated via orthology, IEA based on HLA-DRB1 (Hsa)
- Il10 (interleukin 10): implicated via orthology, IEA based on IL10 (Hsa)
- Il18 (interleukin 18): marker via orthology, IEA based on IL18 (Hsa)
- Il1a (interleukin 1 alpha): implicated via orthology, IEA based on IL1A (Hsa)
- Il1rn (interleukin 1 receptor antagonist): implicated via orthology, IEA based on IL1RN (Hsa)
- Il2 (interleukin 2): implicated via orthology, IEA based on IL2 (Hsa)
- Il4 (interleukin 4): implicated via orthology, IEA based on IL4 (Hsa)
- Itgb3 (integrin beta 3): implicated via orthology, IEA based on ITGB3 (Hsa)
- Mir130a (microRNA 130a): marker via orthology, IEA based on MIR130A (Hsa)
- Mir409 (microRNA 409): marker via orthology, IEA based on MIR409 (Hsa)
- Plat (plasminogen activator, tissue): marker via orthology, IEA based on PLAT (Hsa)
- Ptpn22 (protein tyrosine phosphatase, non-receptor type 22 (lymphoid)): implicated via orthology, IEA based on PTPN22 (Hsa)
- Tgfb1 (transforming growth factor, beta 1): marker via orthology, IEA based on TGFB1 (Hsa)

Disease: autoimmune thrombocytopenic purpura
A primary thrombocytopenia that involves relatively few platelets in blood as a result of autoantibodies.
Identifier: DOID:8924
Synonyms: AITP; Autoimmune Thrombocytopenia; autoimmune thrombocytopenias; autoimmune thrombocytopenic purpuras; idiopathic thrombocytopenic purpura; Idiopathic Thrombocytopenic Purpuras
Parent terms: is a primary thrombocytopenia; is a Thrombocytopenic Purpura
